# plasma membrane tubulation

Organism: Bos taurus
Source: Gene Ontology annotations
Aspect: biological process
Evidence codes: IBA biological aspect of ancestor; IEA electronic annotation; ISS sequence or structural similarity

A membrane tubulation process occurring in a plasma membrane.

Genes annotated directly (3):
- MICALL1 (MICAL like 1): involved in, ISS
- PACSIN1 (protein kinase C and casein kinase substrate in neurons 1): involved in, IEA; ISS; IBA
- SNX33 (sorting nexin 33): involved in, IBA

Genes annotated directly: involved in, IEA (6):
- CAVIN2 (caveolae associated protein 2)
- CHMP4A (charged multivesicular body protein 4A)
- FNBP1L (formin binding protein 1 like)
- PACSIN2 (protein kinase C and casein kinase substrate in neurons 2)
- PACSIN3 (protein kinase C and casein kinase substrate in neurons 3)
- WHAMM (WASP homolog associated with actin, golgi membranes and microtubules)

Identifier: GO:0097320
Parent terms: is a plasma membrane organization
